GO term: glycolipid translocation
Species: Pseudomonas aeruginosa PAO1
Database: Gene Ontology annotations
Description: The translocation, or flipping, of glycolipid molecules from one monolayer of a membrane bilayer to the opposite monolayer.
Identifier: GO:0034203
Parent terms: is a lipid translocation; is a glycolipid transport
Aspect: biological process
Evidence codes: IDA direct assay

Genes annotated directly (1):
- wzx (O-antigen translocase): involved in, IDA PMID:20824106
